Gene list: Oxidation of Fatty Acid in non-Alcoholic Fatty Liver Disease
Species: Homo sapiens
Database: Enrichr library Elsevier Pathway Collection
Set type: genes taking part in a curated pathway
Resource: http://www.transgene.ru/disease-pathways/

Genes (27):
ACADL ACADM ACADVL ACOT2 ACSL1 CEBPB CPT2 HADH HIF1A IL6 IL6R IL6ST JAK1 MAP2K3 MAP2K6 MAP3K5 MAPK14 PC PDK2 PDK4 PPARA RIPK1 STAT3 TNF TNFRSF1A
TRADD TRAF2
